spinocerebellar ataxia 15
Xenopus tropicalis, Alliance of Genome Resources disease annotations

An autosomal dominant cerebellar ataxia that is characterized by progressive ataxia, nystagmus, dysarthria and dysphagia, has material basis in mutation in the ITPR1 gene.

Identifier: DOID:0050965
Synonyms: SCA15; SCA16; spinocerebellar ataxia 16; spinocerebellar ataxia type 15; spinocerebellar ataxia type 15/16; spinocerebellar ataxia type 16
Parent terms: is a autosomal dominant cerebellar ataxia
Evidence codes: IEA electronic annotation

Associated genes (1):
- itpr1 (inositol 1,4,5-trisphosphate receptor type 1): implicated via orthology, IEA based on ITPR1 (Hsa)
